# transcription elongation factor activity

Organism: Mus musculus
Source: Gene Ontology annotations
Aspect: molecular function
Evidence codes: IBA biological aspect of ancestor; IEA electronic annotation; IMP mutant phenotype; ISO sequence orthology; ISS sequence or structural similarity

A molecular function that stimulates the elongation properties of the RNA polymerase during the elongation phase of transcription. A subclass of transcription elongation factors enable the transition from transcription initiation to elongation, while another class rescue stalled RNA polymerases.

Genes annotated directly (9):
- Aff1 (AF4/FMR2 family, member 1): enables, ISO
- Cdk9 (cyclin dependent kinase 9): enables, IEA; ISO
- Eaf1 (ELL associated factor 1): enables, IBA; IEA; ISO
- Eaf2 (ELL associated factor 2): enables, IBA; IEA; ISO
- Polr2m (polymerase (RNA) II (DNA directed) polypeptide M): enables, IEA
- Tcea1 (transcription elongation factor A (SII) 1): enables, IBA; IEA
- Tefm (transcription elongation factor, mitochondrial): enables, ISS; IBA; IEA; ISO
- Vhl (von Hippel-Lindau tumor suppressor): enables, ISO
- Wdr43 (WD repeat domain 43): enables, IMP PMID:31128943

Genes annotated directly: enables, IBA (4):
Tcea2 Tceanc2 Tcea3 Tceanc

Identifier: GO:0003711
Parent terms: is a transcription regulator activity
